# increased colon adenoma incidence

Organism: Mus musculus
Source: Mouse Genome Informatics, Mammalian Phenotype annotations of single-gene genotypes

greater than the expected number of a benign epithelial neoplasm with a glandular organization arising in the colon, occurring in a specific population in a given time period

Genes whose perturbation gives this phenotype (7):
- Fpr2 (formyl peptide receptor 2): Fpr2<tm1.2Jimw>/Fpr2<tm1.2Jimw> PMID:23454745
- Ptprt (protein tyrosine phosphatase receptor type T): Ptprt<tm1Sata>/Ptprt<tm1Sata> PMID:20133777
- Cdx2 (caudal type homeobox 2): Cdx2<tm1Fbe>/Cdx2<+> PMID:9052785
- Apc (APC, WNT signaling pathway regulator): Apc<tm1Tno>/Apc<tm1Tno> PMID:9311916; Apc<Min>/Apc<+> PMID:20010873; Apc<tm1Cip>/Apc<+> PMID:15502862; 3 more
- Trp53inp1 (transformation related protein 53 inducible nuclear protein 1): Trp53inp1<tm1Acar>/Trp53inp1<tm1Acar> PMID:17242209
- Tlr2 (toll-like receptor 2): Tlr2<tm1Kir>/Tlr2<tm1Kir> PMID:20885960
- Bub1b (BUB1B, mitotic checkpoint serine/threonine kinase): Bub1b<Gt(neo-btk)1Dai>/Bub1b<+> PMID:14744753

Identifier: MP:0002044
Synonyms: increased colonic adenoma incidence; increased colonic adenomata incidence
Parent terms: is a increased intestinal adenoma incidence; is a increased colon tumor incidence
